half bridge of mitotic spindle pole body
Candidozyma auris, Gene Ontology annotations

Structure adjacent to the plaques of the mitotic spindle pole body.

Identifier: GO:0061496
Parent terms: is a half bridge of spindle pole body; part of mitotic spindle pole body
Aspect: cellular component
Evidence codes: IEA electronic annotation

Genes annotated directly (2):
- B9J08_005130: located in, IEA
- B9J08_003220: located in, IEA
